response to osmotic stress
Candida tropicalis MYA-3404, Gene Ontology annotations

Any process that results in a change in state or activity of a cell or an organism (in terms of movement, secretion, enzyme production, gene expression, etc.) as a result of a stimulus indicating an increase or decrease in the concentration of solutes outside the organism or cell.

Identifier: GO:0006970
Synonyms: osmotic response; osmotic stress response
Parent terms: is a response to stress; is a response to abiotic stimulus
Child terms with annotated genes: hyperosmotic response (4); response to salt stress (4); cellular response to osmotic stress (16)
Aspect: biological process
Evidence codes: IEA electronic annotation

Genes annotated directly (2):
- YAF9 (Yaf9p): acts upstream of or within, IEA
- SRR1 (Srr1p): acts upstream of or within, IEA

Further genes annotated to more specific terms (17):
- CMP1 (calcineurin catalytic subunit A)
- CNH1 (Cnh1p)
- TPS2 (trehalose-phosphatase)
- CTRG_04272 (serine/threonine protein kinase)
- SKN7 (kinase-regulated stress-responsive transcription factor)
- SSK2 (mitogen-activated protein kinase kinase kinase)
- YPD1 (Ypd1p)
- STE11 (mitogen-activated protein kinase kinase kinase)
- CST20 (mitogen-activated protein kinase kinase kinase kinase)
- SLN1 (Sln1p)
- HOG1 (mitogen-activated protein kinase)
- PBS2 (mitogen-activated protein kinase kinase)
- OLE1 (stearoyl-CoA 9-desaturase)
- YDJ1 (type I HSP40 co-chaperone)
- VPS34 (phosphatidylinositol 3-kinase)
- SSU81 (osmosensor)
- RHR2 (glycerol-1-phosphatase)
